# CEBPZ

Organism: Homo sapiens
Source: miEAA, TransmiR Transcription factors precursor

microRNAs (14):
- hsa-mir-3162
- hsa-mir-3909
- hsa-mir-3940
- hsa-mir-4485
- hsa-mir-4517
- hsa-mir-4748
- hsa-mir-4999
- hsa-mir-5088
- hsa-mir-638
- hsa-mir-6721
- hsa-mir-6791
- hsa-mir-6793
- hsa-mir-6833
- hsa-mir-769
